negative regulation of intrinsic apoptotic signaling pathway in response to DNA damage
Mus musculus, Gene Ontology annotations

Any process that stops, prevents or reduces the frequency, rate or extent of intrinsic apoptotic signaling pathway in response to DNA damage.

Identifier: GO:1902230
Synonyms: down regulation of intrinsic apoptotic signaling pathway in response to DNA damage; down-regulation of intrinsic apoptotic signaling pathway in response to DNA damage; downregulation of intrinsic apoptotic signaling pathway in response to DNA damage
Parent terms: is a regulation of intrinsic apoptotic signaling pathway in response to DNA damage; is a negative regulation of intrinsic apoptotic signaling pathway
Regulates: negatively regulates intrinsic apoptotic signaling pathway in response to DNA damage
Child terms with annotated genes: negative regulation of intrinsic apoptotic signaling pathway in response to DNA damage by p53 class mediator (12)
Aspect: biological process
Evidence codes: IEA electronic annotation; IMP mutant phenotype; ISO sequence orthology; ISS sequence or structural similarity

Genes annotated directly (8):
- Tpt1 (tumor protein, translationally-controlled 1): acts upstream of or within, ISO
- Cxcl12 (C-X-C motif chemokine ligand 12): involved in, ISO
- Usp47 (ubiquitin specific peptidase 47): acts upstream of or within, IMP (negatively regulates intrinsic apoptotic signaling pathway in response to DNA damage) PMID:19966869
- Atad5 (ATPase family, AAA domain containing 5): acts upstream of or within, IMP PMID:15983387
- Bid (BH3 interacting domain death agonist): acts upstream of or within, IMP PMID:26219591
- Trim32 (tripartite motif-containing 32): involved in, ISS; IEA; ISO
- Clu (clusterin): involved in, ISS; IEA; ISO
- Ccar2 (cell cycle activator and apoptosis regulator 2): involved in, ISS; IEA; ISO

Genes annotated directly: involved in, IEA; ISO (7):
Tmem161a, Cdkn2d, Snai1, Ddias, Snai2, Bcl2l1, Ackr3

Further genes annotated to more specific terms (11):
- Bcl2l12 (BCL2 like 12)
- Cd44 (CD44 antigen)
- Cd74 (CD74 antigen (invariant polypeptide of major histocompatibility complex, class II antigen-associated))
- Ell3 (elongation factor RNA polymerase II-like 3)
- Kdm1a (lysine (K)-specific demethylase 1A)
- Marchf7 (membrane associated ring-CH-type finger 7)
- Mif (macrophage migration inhibitory factor (glycosylation-inhibiting factor))
- Muc1 (mucin 1, transmembrane)
- Sirt1 (sirtuin 1)
- Triap1 (TP53 regulated inhibitor of apoptosis 1)
- Zfp385a (zinc finger protein 385A)
